GO term: oxidoreductase activity, acting on NAD(P)H, quinone or similar compound as acceptor
Species: Candida albicans SC5314
Database: Gene Ontology annotations
Description: Catalysis of an oxidation-reduction (redox) reaction in which NADH or NADPH acts as a hydrogen or electron donor and reduces a quinone or a similar acceptor molecule.
Identifier: GO:0016655
Parent terms: is a oxidoreductase activity, acting on NAD(P)H
Child terms with annotated genes: NAD(P)H dehydrogenase (quinone) activity (5); quinone reductase (NADPH) activity (1); NADH dehydrogenase (ubiquinone) activity (12); 2-hydroxy-1,4-benzoquinone reductase (NADH) activity (1)
Aspect: molecular function
Evidence codes: NAS non-traceable author statement

Genes annotated directly (1):
- PST1 (Pst1p): enables, NAS PMID:15269278

Further genes annotated to more specific terms (17):
- ALI1 (Ali1p)
- CAALFM_CR10140WA (uncharacterized protein)
- FESUR1 (Fesur1p)
- NAD1 (NADH dehydrogenase subunit 1)
- NAD2 (NADH dehydrogenase subunit 2)
- NAD3 (NADH dehydrogenase subunit 3)
- NAD4 (NADH dehydrogenase subunit 4)
- NAD4L (NADH dehydrogenase subunit 4L)
- NAD5 (NADH dehydrogenase subunit 5)
- NAD6 (NADH dehydrogenase subunit 6)
- NDH51 (Ndh51p)
- NUC2 (Nuc2p)
- PST2 (Pst2p)
- PST3 (flavodoxin-like fold family protein)
- YCP4 (flavodoxin-like fold family protein)
- YMX6 (Ymx6p)
- ZTA1
